Gene list: MP_DECREASED_CIRCULATING_SODIUM_LEVEL
Species: Mus musculus
Database: MSigDB 2026.2.Mm, Mammalian Phenotype Ontology
Description: less than the normal concentration in the blood of this metallic element, the most plentiful extracellular ion in the body and the principal determinant of extracellular fluid volume
Exact source: MP:0005634

Members (44):
- Nr3c2 (nuclear receptor subfamily 3, group C, member 2)
- Dync1i2 (dynein cytoplasmic 1 intermediate chain 2)
- Evc (EvC ciliary complex subunit 1)
- Plet1 (placenta expressed transcript 1)
- Trim9 (tripartite motif-containing 9)
- Fkbp9 (FK506 binding protein 9)
- Art1 (ADP-ribosyltransferase 1)
- Slc38a10 (solute carrier family 38, member 10)
- Hycc1 (hyccin PI4KA lipid kinase complex subunit 1)
- Wwox (WW domain-containing oxidoreductase)
- Mocs2 (molybdenum cofactor synthesis 2)
- Scnn1g (sodium channel, nonvoltage-gated 1 gamma)
- Cyrib (CYFIP related Rac1 interactor B)
- Cyb561d2 (cytochrome b-561 domain containing 2)
- Cldn17 (claudin 17)
- Unc80 (unc-80, NALCN activator)
- Lrba (LPS-responsive beige-like anchor)
- Slc35f5 (solute carrier family 35, member F5)
- Svep1 (sushi, von Willebrand factor type A, EGF and pentraxin domain containing 1)
- Gar1 (GAR1 ribonucleoprotein)
- Bms1 (BMS1, ribosome biogenesis factor)
- Aadacl4 (arylacetamide deacetylase like 4)
- Aldh16a1 (aldehyde dehydrogenase 16 family, member A1)
- Slc26a3 (solute carrier family 26, member 3)
- Elk4 (ETS transcription factor ELK4)
- Bsnd (barttin CLCNK type accessory beta subunit)
- Farsa (phenylalanyl-tRNA synthetase, alpha subunit)
- Grin2d (glutamate receptor, ionotropic, NMDA2D (epsilon 4))
- Wnk4 (WNK lysine deficient protein kinase 4)
- Dusp4 (dual specificity phosphatase 4)
- Kmt2d (lysine (K)-specific methyltransferase 2D)
- Scnn1b (sodium channel, nonvoltage-gated 1 beta)
- Trak1 (trafficking protein, kinesin binding 1)
- Abcg8 (ATP binding cassette subfamily G member 8)
- Polr2h (polymerase (RNA) II (DNA directed) polypeptide H)
- Itpr1 (inositol 1,4,5-trisphosphate receptor 1)
- Slc4a4 (solute carrier family 4 (anion exchanger), member 4)
- Txnip (thioredoxin interacting protein)
- Mmp13 (matrix metallopeptidase 13)
- Slc25a47 (solute carrier family 25, member 47)
- Ndufa8 (NADH:ubiquinone oxidoreductase subunit A8)
- Asb5 (ankyrin repeat and SOCs box-containing 5)
- Fam120c (family with sequence similarity 120, member C)
- Nfkb1 (nuclear factor of kappa light polypeptide gene enhancer in B cells 1, p105)
